Organism: Mus musculus
Source: miEAA, GO Annotations indirect mature

microRNAs (63):
mmu-miR-3089-5p, mmu-miR-221-3p, mmu-miR-124-3p, mmu-miR-709, mmu-miR-3471, mmu-miR-3470a, mmu-miR-301b-3p, mmu-miR-3095-3p, mmu-miR-26a-5p, mmu-miR-182-5p, mmu-miR-214-3p, mmu-miR-3098-3p, mmu-miR-101a-3p, mmu-miR-19b-3p, mmu-miR-544-5p, mmu-miR-24-3p, mmu-miR-664-3p, mmu-miR-1928, mmu-miR-199a-3p, mmu-miR-342-5p, mmu-miR-1197-3p, mmu-let-7b-5p, mmu-miR-342-3p, mmu-miR-691, mmu-miR-1195,
mmu-miR-1264-3p, mmu-miR-3074-5p, mmu-miR-3087-3p, mmu-miR-362-3p, mmu-miR-501-5p, mmu-miR-466i-3p, mmu-miR-155-5p, mmu-miR-489-3p, mmu-miR-692, mmu-miR-222-3p, mmu-miR-669e-5p, mmu-miR-484, mmu-miR-150-5p, mmu-miR-377-3p, mmu-miR-329-3p, mmu-miR-149-5p, mmu-miR-425-5p, mmu-miR-376c-3p, mmu-miR-466f-3p, mmu-miR-683, mmu-miR-343, mmu-miR-3964, mmu-miR-804, mmu-miR-292a-5p, mmu-miR-290a-5p,
mmu-miR-590-3p, mmu-miR-344e-3p, mmu-miR-129-5p, mmu-miR-344d-3p, mmu-miR-466o-3p, mmu-miR-541-5p, mmu-miR-3473c, mmu-miR-466m-3p, mmu-miR-410-3p, mmu-miR-665-3p, mmu-miR-878-3p, mmu-miR-29b-1-5p, mmu-miR-15a-5p

microRNA set: positive regulation of TORC1 signaling (GO:1904263)
